# BAY 61-3606

Organism: Homo sapiens
Source: DGIdb

Targets (40):
- AURKB (aurora kinase B): DTC
- CAMK2G (calcium/calmodulin dependent protein kinase II gamma): DTC
- CDC7 (cell division cycle 7): DTC
- CDK1 (cyclin dependent kinase 1): DTC
- CDK2 (cyclin dependent kinase 2): DTC
- CDK5 (cyclin dependent kinase 5): DTC
- CHUK (component of inhibitor of nuclear factor kappa B kinase complex): inhibitor; GuideToPharmacology
- CLK2 (CDC like kinase 2): DTC
- CLK4 (CDC like kinase 4): DTC
- CSF1R (colony stimulating factor 1 receptor): DTC
- DYRK1A (dual specificity tyrosine phosphorylation regulated kinase 1A): DTC
- DYRK3 (dual specificity tyrosine phosphorylation regulated kinase 3): DTC
- FLT3 (fms related receptor tyrosine kinase 3): DTC
- GSK3A (glycogen synthase kinase 3 alpha): DTC
- GSK3B (glycogen synthase kinase 3 beta): DTC
- HIPK2 (homeodomain interacting protein kinase 2): DTC
- HIPK4 (homeodomain interacting protein kinase 4): DTC
- IRAK1 (interleukin 1 receptor associated kinase 1): DTC
- KIT (KIT proto-oncogene, receptor tyrosine kinase): DTC
- MAP4K2 (mitogen-activated protein kinase kinase kinase kinase 2): inhibitor; DTC, GuideToPharmacology
- MAP4K4 (mitogen-activated protein kinase kinase kinase kinase 4): DTC
- MAPK1 (mitogen-activated protein kinase 1): DTC
- MET (MET proto-oncogene, receptor tyrosine kinase): DTC
- MINK1 (misshapen like kinase 1): DTC
- MKNK2 (MAPK interacting serine/threonine kinase 2): DTC
- NEK4 (NIMA related kinase 4): DTC
- PBK (PDZ binding kinase): DTC
- PHKG2 (phosphorylase kinase catalytic subunit gamma 2): DTC
- PIM2 (Pim-2 proto-oncogene, serine/threonine kinase): DTC
- PIM3 (Pim-3 proto-oncogene, serine/threonine kinase): DTC
- PKN2 (protein kinase N2): DTC
- PLK4 (polo like kinase 4): DTC
- PRKD2 (protein kinase D2): DTC
- PRKD3 (protein kinase D3): DTC
- RB1 (RB transcriptional corepressor 1): JAX-CKB
- ROCK1 (Rho associated coiled-coil containing protein kinase 1): DTC
- ROCK2 (Rho associated coiled-coil containing protein kinase 2): DTC
- SLK (STE20 like kinase): DTC
- STK3 (serine/threonine kinase 3): DTC
- SYK (spleen associated tyrosine kinase): inhibitor; GuideToPharmacology
